BCL6B (BCL6B transcription repressor)
Homo sapiens, ChEA3 tissue library, liver

Content: genes co-expressed with the factor in samples of this tissue

Co-expressed genes (300):
RHOJ, CD93, ADGRL4, CALCRL, FLT1, ITGA5, TIE1, AFAP1L1, FMNL3, HSPG2, MMRN2, ANGPTL4, CDH5, PECAM1, PRRX1, CLEC14A, VWF, SPOCK1, HTRA3, PI15, ARAP3, IGFBP5, HAS1, CCN4, P4HA3,
ACVRL1, CEMIP, ECSCR, NOTCH4, ADAM12, ADAMTS4, RFX8, INHBA, SULF1, ROBO4, GFPT2, MEDAG, CFAP96, PCDH12, SOX7, GPR4, SERPINE1, TMEM255B, KLF7, SHROOM4, RCN3, GAS1, POSTN, OLAH, WSCD1,
PPP1R18, ARHGEF15, FBXO32, DENND3, DLL4, NOTCH3, AC255361.1, AC090283.3, LHX6, NRXN2, KANK3, IL24, TEK, ITGA10, HSPB2, LEP, XYLT1, TGFBI, RASIP1, TIPE3, BMX, MCAM, ERMN, HILPDA, ADCY4,
EN1, ISLR, GALNT15, DPYSL4, DIPK2B, COL6A2, ZEB1, DOCK6, TIMP1, MMP2, CLMP, TTC4P1, VWFP1, MROH9, AKT3, RHOQ, SRPX2, TNFAIP6, ERG, RP11-540B6.3, EGFL7, CSF3, RP11-524C21.1, RPSAP52, RNASE9,
ENG, MCHR1, HECW2, RP11-155G14.5, FGD5, S1PR1, SMTN, EMP1, CHI3L2, AC073621.2, DDIT4, FTLP15, ACAN, IER3, DNAH10, CDH13, POFUT4, LAMA4, LIMS4, STAC2, MMP19, GRAPL, BGN, SPOCD1, ADAMTS7,
PPP1R14C, HAS2, PLXND1, DLG4, ADM, MMP3, CPM, SPRY4, GLDN, BCL6, ELK3, PLEKHG5, SLAMF8, ARHGAP31, DCN, FAM124B, STC1, ANGPT2, HSPA12B, DIXDC1, RHCG, COL6A3, CUL4B, PCDH10, BMP6,
PTPRB, STK38L, CA12, NYAP1, MYCT1, SNAI1, APOD, NOX4, RPGR, NAV1, VEGFA, THBS2, AOC2, WDR86, SH3PXD2B, PHC2, IGFBP4, TMEM204, ENO2, MMP13, DENND5A, SEC14L1, ESM1, SWAP70, MT3,
DNAH8, SELE, PPM1F, RP11-314N13.10, PDGFB, OSBPL5, GPR173, RGS5, RASSF8, NFATC4, LCN1, EMCN, TCF4, ABI3BP, HOXD8, RGS3, ADPRHL1, STON1, PDE4B, SYN2, SLC5A4, INSL5, COL5A3, CXCL8, SHE,
PROCR, HIP1, PPFIBP1, TFPI2, CCDC177, HECA, STING1, RHOQP2, VASH1, SPACDR, TNC, TPM4, RAPGEF3, DGKH, JCAD, FBLN7, POPDC1, SPRY3, NBL1, HIVEP2, HTRA1, FOXC2, FLT4, PTX3, KDM3A,
ITPRIP, FCHSD2, SOX18, SLCO2A1, SUSD6, PTPRE, EBF1, LOX, TSHB, AEBP1, PLVAP, ITGA11, HOXA9, SEMA3F, TWIST1, RASD1, IL6, RLF, PTPRG, SASH1, MYBPH, PMS2CL, SIRPA, CCDC188, AC008694.2,
C1QTNF5, SCARF1, BHLHE40, MMP14, PTPN1, RP11-132M7.2, GGTLC4P, RP11-756P10.7, TRAF3IP2, CRYBG3, PKIG, SAMD8, TBC1D3E, STK32B, SH2B3, PPFIA4, NBPF10, KRTAP21-2, UPP1, FAM219A, UHRF2, COL4A1, PMCH, OR2BH1P, SLC4A7,
CASP12, KCNK2, BHLHE41, PLAT, KLF17, LRRC10B, PREX2, STEAP1B, RAB13, SRGN, FBXO39, ARHGEF19, TNS1, NOS3, MMRN1, PLXNA2, TGFB1I1, SNED1, GARIN5B, SLFN11, MT2A, FNDC3CP, CBLB, SPRED1, DNAJB5
